Organism: Xenopus laevis
Source: Gene Ontology annotations
Aspect: molecular function
Evidence codes: IEA electronic annotation

Genes annotated directly (2):
- tecr.L (trans-2,3-enoyl-CoA reductase L homeolog): enables, IEA
- tecr.S (trans-2,3-enoyl-CoA reductase S homeolog): enables, IEA

GO term: very-long-chain enoyl-CoA reductase activity
Catalysis of the reaction: a very-long-chain 2,3-saturated fatty acyl-CoA + NADP+ = a very-long-chain (2E)-enoyl-CoA + H+ + NADPH. This reaction is the fourth (reduction) step of the four-step fatty acid elongation cycle in the endoplasmic reticulum that extends fatty acids of C-16 or longer with an additional 2-C unit.
Identifier: GO:0102758
Parent terms: is a oxidoreductase activity, acting on the CH-CH group of donors, NAD or NADP as acceptor
